proline transport
Drosophila melanogaster, Gene Ontology annotations

The directed movement of proline, pyrrolidine-2-carboxylic acid, into, out of or within a cell, or between cells, by means of some agent such as a transporter or pore.

Identifier: GO:0015824
Parent terms: is a neutral amino acid transport; is a L-amino acid transport
Aspect: biological process
Evidence codes: ISM sequence model

Genes annotated directly (1):
- Ntl (Neurotransmitter transporter-like): involved in, ISM PMID:16916974
